Disease: Dyggve-Melchior-Clausen disease
Species: Xenopus tropicalis
Database: Alliance of Genome Resources disease annotations
Description: A spondyloepimetaphyseal dysplasia characterized by clawed fingers, platyspondyly of the spine, abnormalities of the iliac crest, intellectual disability and mucopolysaccharide in the urine that has material basis in homozygous or compound heterozygous mutation in the DYM gene on chromosome 18q21.
Identifier: DOID:0111167
Synonyms: DMC; DMC disease; Dyggve-Melchior-Clausen syndrome; Dyggve-Melchior-Clausen syndrome X linked; pseudo-Morquio disease type I
Parent terms: is a autosomal recessive disease; is a spondyloepimetaphyseal dysplasia; is a intellectual disability; is a syndrome; is a Dwarfism
Child terms with annotated genes: Smith-McCort dysplasia (11)
Evidence codes: IEA electronic annotation

Associated genes (10):
- dym (dymeclin): implicated via orthology, IEA based on DYM (Hsa)
- rab10 (RAB10, member RAS oncogene family): implicated via orthology, IEA based on SEC4 (Sce)
- rab12 (RAB12, member RAS oncogene family): implicated via orthology, IEA based on SEC4 (Sce)
- rab13 (RAB13, member RAS oncogene family): implicated via orthology, IEA based on SEC4 (Sce)
- rab3a (RAB3A, member RAS oncogene family): implicated via orthology, IEA based on SEC4 (Sce)
- rab3b (RAB3B, member RAS oncogene family): implicated via orthology, IEA based on SEC4 (Sce)
- rab3c (RAB3C, member RAS oncogene family): implicated via orthology, IEA based on SEC4 (Sce)
- rab3d (RAB3D, member RAS oncogene family): implicated via orthology, IEA based on SEC4 (Sce)
- rab8a (RAB8A, member RAS oncogene family): implicated via orthology, IEA based on SEC4 (Sce)
- rab8b (RAB8B, member RAS oncogene family): implicated via orthology, IEA based on SEC4 (Sce)

Further genes annotated to more specific terms (1):
- rab33b (RAB33B, member RAS oncogene family)
